PMC6689091-41467 2019 11510 MOESM9 ESM.xlsx-Sig Up BT549 - NFkB-Ensembl ID
Homo sapiens, Enrichr library Rummagene signatures

Study: PMC6689091
Set type: gene sets mined from supplementary tables of open-access papers
Resource: https://rummagene.com/

Labelled up (445):
NFKB1, PPP4R2, NSFL1C, WHAMM, IFNGR2, TANK, ATXN7, NUP155, FTH1, BDKRB1, TRIM13, NAA15, METTL13, SLC9A6, LYSET, USP24, RTL9, TRIP12, STAU2, WDR5, TIMP2, RTTN, CDC42EP4, CELF1, PAXBP1,
PRDX1, RP2, EIF5, RBMS1, RBM33, CYLD, SH2B3, HSP90AA1, ADAM17, L1CAM, ADHFE1, RPAP3, DPF3, LRCH3, CYBRD1, CEP250, EIF4G3, MSL1, KDM5A, PLCG1, TXLNA, CDV3, TMEM14EP, UBP1, PPTC7,
UTP4, FSD1L, SSH2, QTMAN, PRMT3, RAB3B, SLC39A1, EIF5A, RAB27B, ZC3H12C, FAM110B, SEC22C, TMEM14B, NAA20, LIMD1, STIMATE, TDRD7, BMAL2, TMED2, STAG1, CERS2, MYL12A, TNPO1, KIAA0825, GSN,
VPS29, ARL5B, PTPN12, TMEM161B, CEBPB, LHFPL2, NDUFAF6, LHFPL6, RASAL2, NEDD4, FAM89A, LARP1, FJX1, NFKBIA, SLC39A10, ETS2, IRF2, RAB3D, POFUT3, MED13L, PTP4A2, LATS2, CUL3, SAMD4A, ROBO4,
ARHGAP10, TMEM14C, TXNDC16, NIPBL, SPRY1, OPTN, GALNT10, KLF10, CTDSP2, SLC16A13, KLHL8, TRAF4, ADORA2A, TMEM14DP, B3GLCT, TIFA, SLC13A3, IGF1R, KANK1, PTMA, MAPKAPK3, PTPN11, DRAM1, TJP2, CSF1,
ABCF1, STRN, TNFAIP8, ERC1, BCL6, PPM1G, SBNO1, RNF146, SLC43A2, BTAF1, YAP1, TFE3, DNAAF9, MGAT5, EED, DCUN1D1, NRG1, HOXB3, EDEM1, CREBBP, DMXL2, DCLK2, RELB, JADE2, FBXO11,
RAB9A, OAS3, LACC1, ANO6, GLCCI1, CAB39, PIK3R1, TNIP1, ICAM1, KLF7, PRKAB2, KANSL3, YTHDC1, KYNU, LARP4B, UBE2H, TRIM37, MED18, STK24, IKBKB, SMURF1, MLH3, TBK1, EIF3J, THUMPD2,
SLFN5, PUM3, VXN, SFPQ, ASF1A, DYRK1A, FYB1, FRMD6, RFC1, MBOAT1, MCMBP, GPATCH2L, HMGXB4, ZBTB40, LIPA, ZNF438, MACF1, BRWD1, CLOCK, PRPF38B, IL20RB, EXTL3, CD83, PTPRE, CLDN16,
WTAP, LGALS8, TEK, LUC7L, NSL1, CSRNP2, DYNC1H1, ERRFI1, ENOX1, MRPL44, MAP3K8, SUSD1, WDFY2, PPP2R1B, URB1, CLK4, KIRREL1, VNN1, PPID, ANAPC4, MCC, CAVIN1, ADNP, ZNF462, TGM2,
SMURF2, CHST11, GLS, MIPEP, KDM2A, SDC4, FGD6, TGFBR1, BIRC2, IL4I1, ELK4, BASP1, H2BC11, DTNA, HSP90AA4P, SHB, PCOLCE2, LTBR, BMPR1A, CFLAR, PCNX1, GNB1, ROCK1, RCAN1, MARCHF7,
CCNL1, RBBP8, ZFR, NUP88, GAPVD1, DOCK4, EIF4A2, MINDY3, HEBP1, TNRC6A, NUFIP2, MIB1, PA2G4, B4GALT5, DNMT1, LRCH1, KAZN, SGPL1, BICC1, PANX1, MTDH, CCDC88A, COL4A6, BNC2, IL34,
TEX10, COTL1, RELA, CHD2, RPL39L, FTSJ3, MYL12B, GTF3A, RDX, MIEF1, ARHGEF28, EPB41L2, KDM3A, RASGRP2, HMGA1, GJC1, SLCO3A1, MARCHF1, BIRC3, XDH, JADE1, SLCO4A1, SLC39A14, GRAMD2B, TAF3,
RAI14, DOK3, RNF213, STX8, LRRFIP1, EXOC4, MAP2K3, MAPKAP1, ETS1, XPO6, HSP90AB1, PRIMPOL, MYOF, RICTOR, ELK3, USP31, PDCD2L, NINL, PARD6G, NOCT, RIGI, FOXM1, CCDC171, PLEKHA2, DNMT3A,
ARL15, ADSS2, ATG16L1, MYO1B, STX16, GSTO1, ALDH3A2, PTPRJ, KCTD9, ZFP36L1, TIAM1, ZMAT3, SGPP1, DDX3X, MTMR6, SMCHD1, XIAP, ZNF623, FRS2, TP53, POLR1C, CLPX, MAP10, KDM3B, CCNH,
VCL, EIF5AL1, ZNF407, HAPSTR1, KAT14, MYO10, ALDH1A3, SNRPA1, ZMYND8, IRF1, IWS1, MAPRE1, TXNDC9, EPC1, S1PR3, MARCHF4, ITPR1, PI4KA, TOP2B, SLC4A7, VGLL4, UVRAG, VIM, RHOA, PPIF,
LASP1, PPP1CA, NMI, MITD1, NFKB2, LRMDA, RBM15, TEAD1, BIRC8, SLK, TRIM47, MTMR7, UBE2I, TENT4B, PIK3CD, EGFR, WAC, CDC123, PABPC1L, FBXO32, ATP2B4, RIPOR3, TCHP, PSTPIP2, ELOVL7,
DIAPH2, USP25, DHX30, SERPINA3, RAB32, PTP4A1, TRNP1, SQSTM1, ABCA5, PCDH9, RPS6KA1, ADAR, TRIO, NFE2L3, MOB1B, POGZ, HEATR3, ATG7, CDC42SE2, MED14, NFKBIZ, MMP1, DNAJB6, RMI1, SPRING1,
LYN, NFIB, CNTNAP1, HSP90AB3P, TWF1, RRAS2, ARF3, HIVEP2, ANKRD33B, PLAUR, RAB31, CCDC93, STAT3, NOL9, SOX9, CEMIP2, FCHSD2, SREK1, SMG5, ACADM
